Organism: Homo sapiens
Source: CellMarker 2.0
Tissue: Urine
Condition: normal

Marker genes (3):
- IFI44 (interferon induced protein 44): experiment (PMID 33531352)
- IFIT1 (interferon induced protein with tetratricopeptide repeats 1): experiment (PMID 33531352)
- IFIT3 (interferon induced protein with tetratricopeptide repeats 3): experiment (PMID 33531352)

Cell type: Endothelial cell, Urine
Cell Ontology: CL:0000115
Papers: Urinary Single-Cell Profiling Captures the Cellular Diversity of the Kidney. Journal of the American Society of Nephrology : JASN 2021 (PMID 33531352)
